# PMC7003695-peerj-08-8357-s005.xlsx-Sheet5-Unique Up-Regulated DEGs Of Different MS Stage

Organism: Homo sapiens
Source: Enrichr library Rummagene signatures
Set type: gene sets mined from supplementary tables of open-access papers
Resource: https://rummagene.com/

Labelled up (96):
- GON7 (GON7 subunit of KEOPS complex)
- FIG4 (FIG4 phosphoinositide 5-phosphatase)
- TSPAN13 (tetraspanin 13)
- SAMTOR (S-adenosylmethionine sensor upstream of mTORC1)
- NBR1 (NBR1 autophagy cargo receptor)
- S100A11 (S100 calcium binding protein A11)
- HPSE (heparanase)
- TNFSF13B (TNF superfamily member 13b)
- TLR4 (toll like receptor 4)
- CPSF2 (cleavage and polyadenylation specific factor 2)
- HPF1 (histone PARylation factor 1)
- POP5 (POP5 ribonuclease P/MRP subunit)
- ALDH1A1 (aldehyde dehydrogenase 1 family member A1)
- TCTN2 (tectonic family member 2)
- CREBL2 (cAMP responsive element binding protein like 2)
- JCHAIN (joining chain of multimeric IgA and IgM)
- IQGAP1 (IQ motif containing GTPase activating protein 1)
- METTL2B (methyltransferase 2B, tRNA N3-cytidine)
- CFAP298 (cilia and flagella associated protein 298)
- CASP1 (caspase 1)
- YWHAB (tyrosine 3-monooxygenase/tryptophan 5-monooxygenase activation protein beta)
- MS4A4E (membrane spanning 4-domains A4E)
- UCP2 (uncoupling protein 2)
- ATP6V1A (ATPase H+ transporting V1 subunit A)
- MS4A4A (membrane spanning 4-domains A4A)
- CTSC (cathepsin C)
- METTL2A (methyltransferase 2A, tRNA N3-cytidine)
- CSK (C-terminal Src kinase)
- MS4A6A (membrane spanning 4-domains A6A)
- PRDX3 (peroxiredoxin 3)
- NMI (N-myc and STAT interactor)
- GRN (granulin precursor)
- PRDX1 (peroxiredoxin 1)
- LRRC25 (leucine rich repeat containing 25)
- NME6 (NME/NM23 nucleoside diphosphate kinase 6)
- GNB4 (G protein subunit beta 4)
- MRPS18B (mitochondrial ribosomal protein S18B)
- ARMC10 (armadillo repeat containing 10)
- ORAI3 (ORAI calcium release-activated calcium modulator 3)
- PSMA5 (proteasome 20S subunit alpha 5)
- COPS5 (COP9 signalosome subunit 5)
- PCTP (phosphatidylcholine transfer protein)
- OPHN1 (oligophrenin 1)
- HAUS1 (HAUS augmin like complex subunit 1)
- SELPLG (selectin P ligand)
- AIM2 (absent in melanoma 2)
- HDAC1 (histone deacetylase 1)
- TFCP2 (transcription factor CP2)
- PPID (peptidylprolyl isomerase D)
- CEBPA (CCAAT enhancer binding protein alpha)
- ARPC5 (actin related protein 2/3 complex subunit 5)
- POU2AF1 (POU class 2 homeobox associating factor 1)
- SLC25A40 (solute carrier family 25 member 40)
- LMO2 (LIM domain only 2)
- MRPL13 (mitochondrial ribosomal protein L13)
- ATP6V1B2 (ATPase H+ transporting V1 subunit B2)
- FES (FES proto-oncogene, tyrosine kinase)
- EPSTI1 (epithelial stromal interaction 1)
- SNAPIN (SNAP associated protein)
- FLI1 (Fli-1 proto-oncogene, ETS transcription factor)
- CD14 (CD14 molecule)
- TCEAL8 (transcription elongation factor A like 8)
- FCRLA (Fc receptor like A)
- VPREB3 (V-set pre-B cell surrogate light chain 3)
- HVCN1 (hydrogen voltage gated channel 1)
- PID1 (phosphotyrosine interaction domain containing 1)
- PLPBP (pyridoxal phosphate binding protein)
- RNASE6 (ribonuclease A family member 6)
- MS4A6E (membrane spanning 4-domains A6E)
- TMEM176B (transmembrane protein 176B)
- KIAA0930 (KIAA0930)
- ANXA4 (annexin A4)
- OPN3 (opsin 3)
- ORMDL2 (ORMDL sphingolipid biosynthesis regulator 2)
- KCNE3 (potassium voltage-gated channel subfamily E regulatory subunit 3)
- TRIM14 (tripartite motif containing 14)
- M6PR (mannose-6-phosphate receptor, cation dependent)
- CCT5 (chaperonin containing TCP1 subunit 5)
- RECK (reversion inducing cysteine rich protein with kazal motifs)
- CYBRD1 (cytochrome b reductase 1)
- LPAR6 (lysophosphatidic acid receptor 6)
- DPYSL2 (dihydropyrimidinase like 2)
- CMPK2 (cytidine/uridine monophosphate kinase 2)
- CYFIP1 (cytoplasmic FMR1 interacting protein 1)
- PPP2CB (protein phosphatase 2 catalytic subunit beta)
- PYCARD (PYD and CARD domain containing)
- FUCA1 (alpha-L-fucosidase 1)
- UBE2L6 (ubiquitin conjugating enzyme E2 L6)
- CORO1A (coronin 1A)
- ABRACL (ABRA C-terminal like)
- SLC25A11 (solute carrier family 25 member 11)
- RSAD2 (radical S-adenosyl methionine domain containing 2)
- COMMD10 (COMM domain containing 10)
- MRPL15 (mitochondrial ribosomal protein L15)
- MEFV (MEFV innate immunity regulator, pyrin)
- TBC1D9 (TBC1 domain family member 9)

Study: PMC7003695
